# ZNF415 (zinc finger protein 415)

Organism: Homo sapiens
Source: ChEA3 tissue library, endocrine glands
Content: genes co-expressed with the factor in samples of this tissue

Co-expressed genes (300):
CPO, EPCIP, LSM3P2, TMEM26, RP11-597K23.1, HCRTR2, AC010894.4, RPL7L1P8, PHB1P8, RP11-166N6.3, TMEM14A, PIGFP1, TBC1D3JP, BTF3P5, RP11-744D14.1, RHOXF1P3, FAM86MP, RP11-445P17.5, GSTA4, KRT18P61, LPA, KIR2DP1, RPA2P3, PPIAP10, RP4-761I2.5,
HMGB1P11, ALG1L10P, MMP21, RPL5P26, OR52A4P, ALG1L11P, OR4K3, NUFIP1P1, RPL6P9, RPL21P112, AC105402.3, AC006116.13, RPL7AP57, RP11-38G5.3, VDAC3P1, AC007899.3, RP11-182N22.7, HNRNPA1P64, RP11-129H15.1, C1DP5, RP11-734E19.1, RP11-489C13.1, RP11-23B7.4, RPS27P26, RP11-93L14.1,
SLC9B1P3, BTF3P4, RPL21P116, RP11-219I21.1, RPL23AP89, RP11-402L1.12, RP11-719L21.1, RP3-455H14.1, SNRPEP3, RP11-489M13.1, SPIN2A, SNRPEP5, RP11-363I22.3, RPL37P25, SMIM18, GCSHP4, DYNLL1P2, AC004066.2, RP1-6P5.2, RPL31P35, RBISP2, CTC-458A3.1, RPL30P5, PDCL3P1, AC009963.6,
ATP6V0E1P2, OR4A49P, PKP4P1, XXBAC-BPG34I8.3, TEX56P, CTB-2L9.1, RPL31P3, S100Z, RPS20P21, HSPE1, CIB4, RP11-395L14.17, CTD-2021A8.3, PTTG3P, RP11-54D18.4, HSPE1P7, CTB-134H23.2, RP1-273G13.2, OR7E125P, RPL22P22, RP1-49C23.1, MGARP, RPSAP27, BORCS7, ADIPOR1P2,
VPS26AP1, AC007618.3, PRDX3, MED7, RP11-401E9.3, PLAGL1, RP11-697H10.1, RALYL, GAPDHP27, CROCCP1, RP11-611O2.2, ZNF807P, VSNL1, PABPC1P8, NCAPGP2, RP11-778J16.2, RPL23AP47, HNRNPDP1, RP11-312J18.3, KIF4B, RP11-332O19.2, CAMK2N2, HOXA4, RPL12P19, ACP1,
PTPRVP, AC002069.5, KB-226F1.5, VDAC1P2, R3HDML, ATP5PDP2, ADAM1A, RPS10P20, KLF3P1, RPL7AP15, RP11-54D18.2, RP11-3K24.2, CYP4A11, RPS12P23, RPS3AP22, CTC-463N11.1, BCHE, HNRNPA1P45, AC097711.1, DYNLT2B, CCT5P2, RPS26P52, ATP5PBP3, RP11-341D18.6, RPL21P2,
RP3-477M7.5, TMPRSS11A, RP11-810D13.1, HMGB1P16, RP4-566D2.1, HMGN2P20, RPS20P24, RP11-841C19.1, TOMM20L, CTC-209L16.1, KB-1247B1.1, HMGN2P35, AC007238.1, RPL7P46, RPL12P12, ZKSCAN4, PDCL3P5, RP11-612J15.3, HMGB2P1, RP5-1174J21.2, TOX4P1, RPL23AP55, RP5-1052I5.2, RP4-796I17.5, RP13-88F20.1,
GTF2IP23, RPL13AP23, RP11-731J8.1, CD83, ARL6IP1P2, AMY2A, METAP1D, RPRM, CTD-3066C23.1, CREM, TMSB15A, ART1, TPT1P6, NLRP13, RPL36AP21, KIF3A, LIMS4, NANOGP8, MYBPC3, EIF4A2P1, CTD-2193P3.1, RPL23AP46, NF1P9, GOLGA6L10, AQP11,
ASNSD1, ADAMTS19, RPL21P65, PSMC1P8, RP3-445O10.1, TRIM60, NACAP8, RPL23AP20, RPL5P20, ZNF582, PLA2G1B, SLC25A14, NAT1, CTD-3131K8.1, MGST2, RAD1P1, MIP, NDUFB5P1, NACAP5, HSPE1P4, NDUFC1, STAG3L4, MRPL33, AC020983.5, MAPK10,
RP11-83J16.3, ATP5MC1P4, IL1R2, RPL35P3, AC093142.2, RP11-512F24.1, NT5DC4, ASB4, RPS24P6, CHCHD2P6, CILK1, RPL34P26, AC005795.1, RNF216P1, ANP32AP1, PIGF, AC013404.1, RP11-488C13.1, HSD17B11, RWDD4P1, RPL21P50, LGALS4, CTAGE16P, HNRNPA1P55, SKIC8,
TMEM41A, AC005522.6, RP11-165N19.2, RP11-252I14.1, CENPCP1, AKAP7, SKP1, HADHB, RP11-1036F1.1, DPY19L2P4, RPS7P6, RP11-417L14.1, DYNLL1P3, HSBP1, NDUFB4, RP11-301G21.1, CENPW, CTD-2651B20.2, LDHAP5, RPLP1P13, AASDHPPT, RP11-288G3.4, RP11-488L18.1, CKS1B, EEF1A1P26,
CTC-326K19.6, RPL27AP, RP11-757H14.2, ISCA2, DNAJA1P2, RPL23P2, TROAP, BRME1, RP11-43D4.2, AC013429.5, RPL7P27, TIMCCP1, CATSPERT, NDUFB10, NDUFB5, RP3-382I10.7, RPL14P3, HSPE1P3, AC073072.7, RP1-81D8.4, HNRNPA1P30, MCEE, HSPD1P3, RPL21P107, RPL21P24
